Organism: Escherichia coli K-12
Source: Gene Ontology annotations
Aspect: biological process
Evidence codes: IDA direct assay

Genes annotated directly (1):
- selO (protein adenylyltransferase SelO): involved in, IDA PMID:30270044

GO term: protein adenylylation
The addition of an adenylyl group (adenosine 5'-monophosphate; AMP) to a protein amino acid.
Identifier: GO:0018117
Synonyms: protein adenylation; protein amino acid adenylylation; protein AMPylation
Parent terms: is a protein nucleotidylation
